Organism: Sus scrofa
Source: Gene Ontology annotations
Aspect: biological process
Evidence codes: IEA electronic annotation

Genes annotated directly (1):
- RPL26 (ribosomal protein L26): involved in, IEA

GO term: positive regulation of intrinsic apoptotic signaling pathway in response to DNA damage by p53 class mediator
Any process that activates or increases the frequency, rate or extent of intrinsic apoptotic signaling pathway in response to DNA damage by p53 class mediator.
Identifier: GO:1902167
Synonyms: up regulation of intrinsic apoptotic signaling pathway in response to DNA damage by p53 class mediator; up-regulation of intrinsic apoptotic signaling pathway in response to DNA damage by p53 class mediator; upregulation of intrinsic apoptotic signaling pathway in response to DNA damage by p53 class mediator
Parent terms: is a regulation of intrinsic apoptotic signaling pathway in response to DNA damage by p53 class mediator; is a positive regulation of intrinsic apoptotic signaling pathway in response to DNA damage; is a positive regulation of intrinsic apoptotic signaling pathway by p53 class mediator
Regulates: positively regulates intrinsic apoptotic signaling pathway in response to DNA damage by p53 class mediator
